Set: heterochromatin assembly (GO:0031507)
Species: Drosophila melanogaster
Database: FlyEnrichr library GO Biological Process GeneRIF Predicted zscore
Set type: genes predicted for the term from their co-expression with genes already linked to it

Genes (19):
Bub3 Caf1-55 Cbp80 Cdk1 CoRest dUTPase egg gammaTub23C HDAC1 Hel25E Hpf1 MRG15 pnut polo Prp40 pzg Su(var)205 Uba2 wls
